TRIBUTYRIN
Homo sapiens, DGIdb

Targets (5):
- TAS2R14 (taste 2 receptor member 14): agonist; GuideToPharmacology
- ANPEP (alanyl aminopeptidase, membrane): NCI
- XRCC5 (X-ray repair cross complementing 5): NCI
- LDLR (low density lipoprotein receptor): NCI
- RARA (retinoic acid receptor alpha): NCI
